# Autosomal recessive primary microcephaly ORPHA:2512

Organism: Homo sapiens
Source: Enrichr library Orphanet Augmented 2021
Set type: genes associated with a disease
Resource: http://www.orphadata.org/

Genes (118):
TOP2A STIL HAUS6 GINS4 CEP152 SKA1 MCM8 SGO2 CENPK TRAPPC14 NCAPH KIF14 POLA1 SMC4 CDK5RAP2 NUP107 GINS1 SKA3 KIF11 ESCO2 ZGRF1 COPB2 METTL5 NCAPG CDC6
MELK SASS6 ATAD2 UHRF1 TTK FIRRM BRCA1 SMC2 NUSAP1 NDC80 MCM4 PHC1 HELLS BUB1 CHEK1 CIT FBXO5 PYCR2 ERCC6L ASPM PARPBP KNL1 ORC1 KIF15 POLQ
RAD51AP1 NCAPG2 NCAPD3 SGO1 TICRR BUB1B WDHD1 DBF4 MTBP CENPE AUNIP DEPDC1B TMPO CENPF CPAP FANCI MCPH1 NUF2 CEP63 SHCBP1 MFSD2A RRM2 DNA2 TTF2 CEP135
CCNA2 EXO1 WDR62 BRIP1 SPDL1 PRC1 ARHGAP11A KNTC1 KIF18A KIF4A HJURP DLGAP5 ATAD5 CKAP2 CDK6 NAA15 NEK2 CLSPN HMMR BRCA2 TPX2 ZWILCH MCM10 ANKLE2 WDR76
FANCD2 CENPU EME1 SUPT16H DTL RFWD3 PLK4 KIF23 MND1 TOPBP1 TAF13 CDCA2 KIF20B PRR11 CIP2A CENPI CKAP2L NUP155
